Gene list: UIMC1
Species: Homo sapiens
Database: Harmonizome dataset Pathway Commons Protein-Protein Interactions
Description: ubiquitin interaction motif containing 1.  (NCBI Entrez Gene Database, 51720)
Link: http://www.ncbi.nlm.nih.gov/gene/51720
Set type: interacting protein
Association: protein-protein associations from low-throughput or high-throughput protein-protein interaction data
Measurement: association by data aggregation

Genes (176):
ERP44, RFC4, CEP57, F7, FLNA, BRIP1, PALS1, SSU72, MICU1, BAG3, MPDZ, PRDX5, SCLT1, DHX40, G3BP2, LIN7A, DPY30, TMA16, NDUFA5, CAND1, PBDC1, DDX24, NOL6, NR6A1, ATP5PO,
HAT1, SUPT16H, SLC25A11, BARD1, MDM2, MIMS1, NUP188, PARK7, YAP1, RPL22L1, H2BC21, UBXN1, NRF1, CHEK1, YTHDF1, PYCR3, ESR1, MDC1, AMOT, TMX3, BRCC3, NUFIP2, ATAD1, ECPAS, DYNLL1,
RAD51, H2AC20, BLM, ALB, GNAL, DIS3, GMPS, BAG5, H2AX, FARS2, UTP18, ATG2A, CPNE1, CCNA2, VPS4B, CUL1, INO80B, PAXIP1, PFDN4, VPS4A, NEDD4L, FOXK1, TP53, DVL2, UBC,
DLG1, SUMO2, BAG6, ABRAXAS1, TTC28, SPATA2, SFXN4, ATP8A2, MMS19, TP53BP1, PDHA1, SKIL, ASCC3, MRPL45, NSF, RPAP2, UBE2I, ARF4, RPF2, RPS27A, LONP2, DYNLL2, LIN7C, DDOST, NUP214,
UBA3, DLST, BRCA1, AASDHPPT, G3BP1, RPN2, HSPA4, DDX10, CLNS1A, PSMA4, NRDC, TNKS, CYLD, ATM, CLPX, SSNA1, NDUFA10, CAPZB, PLK1, ABRAXAS2, WDR36, MCM2, LRPPRC, RNH1, C1QBP,
SHMT2, RANGAP1, MELK, UBAP2, NIN, NUP62, FAF1, FLNB, MRPL53, TIMM23, BABAM1, NF2, FOXK2, PRKAG1, RMP64, RBBP8, SLIRP, WDR48, DDX39A, USP10, RAD23A, GNL2, PFDN6, MPP7, CDK1,
RPS6, NOP53, KRI1, PFAS, BABAM2, SUMO1, CASK, THNSL1, AMOTL1, COPS2, SLC25A13, DHRS7B, IFRD2, NAE1, UGGT2, ATR, H2AC19, PHB1, ATXN2L, GPT2, RPL3L, CAPZA1, LRRC47, SSR3, FKBP8,
EXOC8
